# RNA-DNA hybrid ribonuclease activity

Organism: Saccharomyces cerevisiae S288C
Source: Gene Ontology annotations
Aspect: molecular function
Evidence codes: IBA biological aspect of ancestor; IDA direct assay; IEA electronic annotation; IGI genetic interaction; IMP mutant phenotype

Catalysis of the endonucleolytic cleavage of RNA in RNA-DNA hybrids to 5'-phosphomonoesters.

Genes annotated directly (5):
- RNH203 (Rnh203p): contributes to, IDA PMID:14734815; IGI with RNH202 PMID:14734815
- RNH201 (ribonuclease H2 catalytic subunit RNH201): enables, IDA PMID:14734815; IMP PMID:14734815; IEA; IBA
- RNH1 (RNA-DNA hybrid ribonuclease): enables, IDA PMID:7489497; IEA; IBA
- FLP1: enables, IDA PMID:9660956
- RNH202 (Rnh202p): contributes to, IDA PMID:14734815; IGI with RNH203 PMID:14734815

Genes annotated directly: enables, IEA (46):
YPL060C-A YOL103W-B YIL082W-A YBR012W-B YGR161W-B YDR098C-B YBL100W-B YGR038C-B YDR261C-D YNL284C-B YPR158W-B YJR027W YPL257W-B YHR214C-B YNL054W-B YBL005W-B YDR261W-B YMR050C YHL009W-B YAR009C YGR161C-D YDR365W-B YDR034C-D YDR210W-B YCL019W
YJL113W YDR210C-D YGR109W-B YLR157C-B YLR410W-B YOR142W-B YDR316W-B YER138C YER160C YML045W YJR029W YGR027W-B YFL002W-A YOR343W-B YPR158C-D YPR137C-B YOR192C-B YLR035C-A YLR227W-B YML039W YMR045C

Complexes and other annotated entities (1):
- RNase H2 complex: enables, IDA PMID:22004424

Identifier: GO:0004523
Synonyms: calf thymus ribonuclease H activity; ribonuclease H activity; RNase H activity
Parent terms: is a RNA endonuclease activity producing 5'-phosphomonoesters, hydrolytic mechanism
